Gene list: gap junction
Species: Homo sapiens
Database: Harmonizome dataset GO Cellular Component Annotations 2023
Description: A cell-cell junction that is composed of an array of small channels that permit small molecules to pass from one cell to another. At gap junctions, the membranes of two adjacent cells are separated by a uniform narrow gap of about 2-4 nm that is spanned by channel-forming proteins called connexins, which form hexagonal tubes called connexons. (Gene Ontology, GO_0005921)
Link: http://amigo.geneontology.org/amigo/term/GO:0005921
Set type: cellular component
Association: gene-cellular component associations from curated gene annotations
Measurement: association by literature curation

Genes (22):
- CCN3 (cellular communication network factor 3)
- DSC1 (desmocollin 1)
- GJA1 (gap junction protein alpha 1)
- GJA3 (gap junction protein alpha 3)
- GJA4 (gap junction protein alpha 4)
- GJA5 (gap junction protein alpha 5)
- GJA8 (gap junction protein alpha 8)
- GJA9 (gap junction protein alpha 9)
- GJB1 (gap junction protein beta 1)
- GJB2 (gap junction protein beta 2)
- GJB3 (gap junction protein beta 3)
- GJB4 (gap junction protein beta 4)
- GJB5 (gap junction protein beta 5)
- GJB6 (gap junction protein beta 6)
- GJB7 (gap junction protein beta 7)
- GJC1 (gap junction protein gamma 1)
- GJC2 (gap junction protein gamma 2)
- GJC3 (gap junction protein gamma 3)
- GJD2 (gap junction protein delta 2)
- GJD3 (gap junction protein delta 3)
- GJD4 (gap junction protein delta 4)
- TJP1 (tight junction protein 1)
